Transcription factor: SP4 (Sp4 transcription factor) (part 2 of 4)
Species: Homo sapiens
Database: TFLink, small- and large-scale evidence

Targets, continued:
EIF1AX, EIF1B, EIF2A, EIF2AK1, EIF2AK2, EIF2AK3, EIF2AK4, EIF2B1, EIF2B2, EIF2B3, EIF2B4, EIF2B5, EIF2D, EIF2S1, EIF2S2, EIF2S3, EIF3A, EIF3B, EIF3D, EIF3E, EIF3F, EIF3G, EIF3H, EIF3I, EIF3J,
EIF3K, EIF3M, EIF4A1, EIF4A2, EIF4A3, EIF4B, EIF4E, EIF4E1B, EIF4E2, EIF4EBP1, EIF4EBP2, EIF4EBP3, EIF4ENIF1, EIF4G1, EIF4G2, EIF4G3, EIF4H, EIF5, EIF5A, EIF5A2, EIF5B, EIF6, EIPR1, ELAC1, ELAC2,
ELAPOR1, ELAPOR2, ELAVL1, ELAVL2, ELAVL3, ELF1, ELF2, ELF4, ELFN2, ELK1, ELK3, ELK4, ELL, ELL2, ELL3, ELMO1, ELMO2, ELMO3, ELMOD1, ELMOD2, ELMOD3, ELOA, ELOB, ELOC, ELOF1,
ELOVL1, ELOVL2, ELOVL3, ELOVL4, ELOVL6, ELOVL7, ELP1, ELP2, ELP3, ELP5, ELP6, EMB, EMC1, EMC10, EMC2, EMC3, EMC4, EMC6, EMC7, EMC8, EMC9, EMD, EME1, EME2, EMG1,
EMID1, EMILIN3, EML1, EML2, EML3, EML4, EML6, EMP1, EMP2, EMP3, EMSY, EMX1, EMX2, ENAH, ENC1, ENDOG, ENDOV, ENGASE, ENHO, ENKD1, ENKUR, ENO1, ENO3, ENO4, ENOPH1,
ENOX1, ENOX2, ENPP1, ENPP2, ENPP3, ENPP4, ENPP5, ENSA, ENTPD2, ENTPD4, ENTPD6, ENTPD7, ENTPD8, ENTR1, ENTREP2, ENTREP3, ENY2, EOLA1, EOLA2, EP300, EP400, EP400P1, EPAS1, EPB41, EPB41L1,
EPB41L2, EPB41L3, EPB41L4A, EPB41L4B, EPB41L5, EPC1, EPC2, EPCAM, EPDR1, EPG5, EPHA1, EPHA10, EPHA2, EPHA4, EPHA5, EPHA7, EPHB2, EPHB3, EPHB4, EPHB6, EPHX1, EPHX2, EPHX3, EPM2A, EPM2AIP1,
EPN1, EPN3, EPOR, EPPK1, EPRS1, EPS15, EPS15L1, EPS8, EPS8L1, EPS8L2, ERAL1, ERAP1, ERAP2, ERBB2, ERBB3, ERBB4, ERBIN, ERC1, ERC2, ERCC1, ERCC2, ERCC4, ERCC5, ERCC6L, ERCC6L2,
ERCC8, ERF, ERG, ERG28, ERGIC1, ERGIC2, ERGIC3, ERH, ERI1, ERI2, ERI3, ERICH1, ERICH6, ERICH6B, ERLEC1, ERLIN1, ERLIN2, ERMAP, ERMARD, ERN1, ERN2, ERO1A, ERO1B, ERP29, ERP44,
ERRFI1, ERV3-1, ERVK3-1, ESAM, ESCO2, ESD, ESF1, ESPL1, ESPN, ESPNL, ESR2, ESRP1, ESRP2, ESRRA, ESS2, ESYT1, ESYT2, ETAA1, ETF1, ETFB, ETFBKMT, ETFDH, ETFRF1, ETHE1, ETNK1,
ETNK2, ETS1, ETS2, ETV1, ETV2, ETV3, ETV4, ETV5, ETV6, EVA1A, EVA1B, EVA1C, EVC, EVC2, EVI5, EVI5L, EVL, EVPL, EVPLL, EVX1, EWSR1, EXD1, EXD2, EXD3, EXO1,
EXO5, EXOC1, EXOC2, EXOC3, EXOC3L1, EXOC3L4, EXOC4, EXOC5, EXOC6B, EXOC7, EXOC8, EXOG, EXOSC1, EXOSC10, EXOSC2, EXOSC3, EXOSC4, EXOSC5, EXOSC6, EXOSC7, EXOSC8, EXOSC9, EXPH5, EXT1, EXT2,
EXTL1, EXTL2, EXTL3, EYA1, EYA2, EYA3, EYA4, EZH1, EZH2, EZR, F10, F11R, F12, F2R, F2RL1, F3, FA2H, FAABTP, FAAH, FAAP100, FAAP20, FAAP24, FABP3, FABP5, FADD,
FADS2, FADS3, FAF1, FAF2, FAHD1, FAHD2A, FAIM2, FAM107B, FAM110A, FAM110B, FAM110C, FAM111B, FAM114A2, FAM117A, FAM117B, FAM120A, FAM120AOS, FAM120B, FAM120C, FAM124A, FAM131A, FAM131B, FAM133A, FAM133B, FAM135A,
FAM13A, FAM13B, FAM149A, FAM149B1, FAM151B, FAM156A, FAM161A, FAM161B, FAM162A, FAM163A, FAM167A, FAM168A, FAM168B, FAM169A, FAM171A1, FAM171A2, FAM171B, FAM174A, FAM174B, FAM174C, FAM177A1, FAM184A, FAM185A, FAM186A, FAM187A,
FAM193A, FAM193B, FAM199X, FAM204A, FAM20A, FAM20B, FAM20C, FAM216A, FAM217B, FAM219A, FAM219B, FAM220A, FAM221A, FAM221B, FAM222A, FAM222B, FAM227A, FAM227B, FAM228B, FAM234A, FAM237A, FAM241A, FAM32A, FAM3A, FAM3C,
FAM43A, FAM43B, FAM50A, FAM50B, FAM53A, FAM53C, FAM76A, FAM76B, FAM78B, FAM81A, FAM86B1, FAM86B2, FAM86C1P, FAM89A, FAM89B, FAM8A1, FAM91A1, FAN1, FANCA, FANCB, FANCC, FANCD2, FANCE, FANCG, FANCI,
FANCM, FANK1, FAR1, FAR2, FARP1, FARP2, FARS2, FARSB, FAS, FASN, FASTK, FASTKD1, FASTKD3, FASTKD4, FASTKD5, FAT1, FAT4, FAU, FAXC, FAXDC2, FBF1, FBH1, FBL, FBLIM1, FBLL1,
FBLN1, FBLN5, FBN1, FBN2, FBN3, FBRS, FBRSL1, FBXL12, FBXL13, FBXL14, FBXL15, FBXL16, FBXL17, FBXL18, FBXL19, FBXL2, FBXL20, FBXL3, FBXL4, FBXL5, FBXL6, FBXL7, FBXL8, FBXL9P, FBXO10,
FBXO11, FBXO15, FBXO16, FBXO17, FBXO2, FBXO21, FBXO22, FBXO24, FBXO25, FBXO27, FBXO28, FBXO3, FBXO30, FBXO31, FBXO32, FBXO33, FBXO34, FBXO36, FBXO38, FBXO4, FBXO41, FBXO42, FBXO44, FBXO45, FBXO46,
FBXO47, FBXO48, FBXO5, FBXO6, FBXO7, FBXO8, FBXO9, FBXW11, FBXW2, FBXW4, FBXW5, FBXW7, FBXW8, FBXW9, FCF1, FCGRT, FCHO1, FCHO2, FCHSD1, FCHSD2, FCRL6, FCSK, FDFT1, FDPS, FDX1,
FDX2, FDXACB1, FDXR, FECH, FEM1A, FEM1B, FEM1C, FEN1, FER, FERD3L, FERMT2, FERMT3, FERRY3, FEV, FEZ1, FEZF1, FGD1, FGD3, FGD4, FGD6, FGF11, FGF12, FGF13, FGF17, FGF18,
FGF19, FGF2, FGF22, FGF5, FGF8, FGF9, FGFBP3, FGFR1, FGFR1OP2, FGFR2, FGFR3, FGFR4, FGFRL1, FGGY, FH, FHAD1, FHDC1, FHIP1A, FHIP1B, FHIP2A, FHIP2B, FHIT, FHL1, FHOD1, FHOD3,
FIBCD1, FIBP, FICD, FIG4, FIGN, FIGNL1, FIMP1, FIP1L1, FIS1, FITM2, FIZ1, FJX1, FKBP10, FKBP11, FKBP14, FKBP15, FKBP1A, FKBP1B, FKBP2, FKBP3, FKBP4, FKBP5, FKBP7, FKBP8, FKBP9,
FKBPL, FKRP, FLAD1, FLCN, FLI1, FLII, FLNA, FLNB, FLOT1, FLOT2, FLT1, FLT3, FLT3LG, FLT4, FLVCR1, FLVCR2, FLYWCH1, FLYWCH2, FMC1, FMN1, FMN2, FMNL2, FMNL3, FMO4, FMO5,
FMR1, FN1, FN3K, FN3KRP, FNBP1, FNBP1L, FNBP4, FNDC11, FNDC3A, FNDC3B, FNDC4, FNDC5, FNIP1, FNIP2, FNTA, FNTB, FOLR3, FOS, FOSB, FOSL1, FOSL2, FOXA1, FOXA2, FOXA3, FOXB1,
FOXC1, FOXC2, FOXD1, FOXD3, FOXF1, FOXF2, FOXG1, FOXH1, FOXI3, FOXJ1, FOXJ2, FOXJ3, FOXK2, FOXL1, FOXN2, FOXN3, FOXN4, FOXO3, FOXO4, FOXO6, FOXP1, FOXP2, FOXP4, FOXQ1, FOXRED1,
FOXRED2, FOXS1, FPGS, FPGT, FRA10AC1, FRAS1, FRAT1, FRAT2, FREM2, FRG1, FRMD3, FRMD4A, FRMD4B, FRMD5, FRMD6, FRMPD1, FRS2, FRS3, FRY, FRYL, FSAF1, FSCN1, FSD1, FSD1L, FSIP1,
FSIP2, FST, FSTL1, FSTL3, FSTL5, FTH1, FTL, FTSJ3, FUBP1, FUBP3, FUCA1, FUCA2, FUNDC1, FURIN, FUS, FUT4, FUT8, FUZ, FXR1, FXR2, FXYD3, FXYD5, FXYD6, FXYD7, FYCO1,
FYN, FYRD1, FYTTD1, FZD1, FZD10, FZD2, FZD3, FZD4, FZD5, FZD7, FZD8, FZD9, FZR1, G0S2, G2E3, G3BP1, G3BP2, G6PC3, G6PD, GAA, GAB1, GAB2, GABARAP, GABARAPL1, GABARAPL2,
GABBR1, GABBR2, GABPA, GABPB1, GABPB2, GABRA1, GABRA4, GABRE, GABRG3, GABRP, GABRQ, GAD1, GAD2, GADD45A, GADD45B, GADD45G, GADD45GIP1, GAL3ST1, GALC, GALE, GALK1, GALK2, GALM, GALNS, GALNT1,
GALNT10, GALNT11, GALNT12, GALNT13, GALNT14, GALNT16, GALNT17, GALNT18, GALNT2, GALNT4, GALNT6, GALNT7, GALNT8, GALNT9, GALNTL6, GALR1, GALR3, GALT, GAMT, GAN, GANAB, GANC, GAPDH, GAPVD1, GAR1,
GAREM1, GAREM2, GARIN5A, GARNL3, GARRE1, GARS1, GART, GAS1, GAS2, GAS2L1, GAS2L3, GAS6, GAS7, GASK1A, GATA2, GATA3, GATA4, GATA5, GATA6, GATAD1, GATAD2A, GATAD2B, GATB, GATC, GATD1,
GATD3, GATD3B, GATM, GBA1, GBA2, GBF1, GBGT1, GBX1, GBX2, GCA, GCAT, GCC1, GCC2, GCDH, GCFC2, GCH1, GCHFR, GCK, GCKR, GCLC, GCLM, GCM2, GCN1, GCNT1, GCNT2,
GCSH, GDAP1, GDAP1L1, GDAP2, GDE1, GDF1, GDF10, GDF11, GDF15, GDF5, GDF6, GDF9, GDI1, GDI2, GDPD1, GDPD5, GDPGP1, GEM, GEMIN4, GEMIN5, GEMIN6, GEMIN7, GEMIN8, GEN1, GET1,
GET3, GET4, GFAP, GFER, GFI1, GFI1B, GFM1, GFM2, GFOD1, GFOD2, GFPT1, GFPT2, GFRA1, GFRA2, GFRA3, GFY, GGA1, GGA2, GGA3, GGACT, GGCT, GGCX, GGH, GGN, GGNBP2,
GGPS1, GGT1, GGT7, GHDC, GHITM, GHR, GHRHR, GHSR, GID4, GID8, GIGYF1, GIGYF2, GIN1, GINM1, GINS1, GINS2, GINS3, GINS4, GIPC1, GIPC2, GIPR, GIT1, GIT2, GJA1, GJA3,
GJB2, GJC1, GJC2, GJD3, GK, GK5, GLA, GLB1, GLB1L, GLB1L2, GLB1L3, GLCCI1, GLCE, GLDC, GLE1, GLG1, GLI1, GLI3, GLI4, GLIPR1L1, GLIPR1L2, GLIPR2, GLIS1, GLIS2, GLMN,
GLMP, GLO1, GLOD4, GLOD5, GLRA1, GLRA3, GLRX, GLRX2, GLRX3, GLRX5, GLS, GLS2, GLT8D1, GLT8D2, GLTP, GLUD1, GLUL, GLYATL1, GLYR1, GM2A, GMCL1, GMDS, GMEB1, GMEB2, GMFB,
GMFG, GMIP, GMNN, GMPPA, GMPPB, GMPR, GMPR2, GMPS, GNA11, GNA12, GNA13, GNAI2, GNAI3, GNAL, GNAO1, GNAQ, GNAS, GNAT1, GNAT2, GNAZ, GNB1, GNB1L, GNB2, GNB4, GNB5,
GNE, GNG10, GNG12, GNG3, GNG4, GNG5, GNG7, GNG8, GNL1, GNL2, GNL3L, GNMT, GNPAT, GNPNAT1, GNPTAB, GNPTG, GNS, GOLGA1, GOLGA2, GOLGA3, GOLGA5, GOLGA6L2, GOLGA7, GOLGA7B, GOLGA8A,
GOLGA8B, GOLGB1, GOLIM4, GOLM2, GOLPH3, GOLPH3L, GOLT1A, GOLT1B, GON4L, GON7, GOPC, GORAB, GORASP1, GORASP2, GOSR1, GOSR2, GOT1, GP1BB, GPAA1, GPALPP1, GPAM, GPANK1, GPAT3, GPAT4, GPATCH1,
GPATCH11, GPATCH2, GPATCH2L, GPATCH3, GPATCH4, GPATCH8, GPBAR1, GPBP1, GPBP1L1, GPC1, GPC2, GPC4, GPC5, GPCPD1, GPD1, GPD1L, GPD2, GPER1, GPHN, GPHRA, GPHRB, GPI, GPKOW, GPM6B, GPN1,
GPN2, GPN3, GPR107, GPR108, GPR132, GPR137, GPR137C, GPR143, GPR146, GPR148, GPR153, GPR155, GPR157, GPR158, GPR160, GPR161, GPR162, GPR173, GPR176, GPR180, GPR19, GPR20, GPR21, GPR3, GPR37,
GPR37L1, GPR4, GPR6, GPR63, GPR75, GPR78, GPRASP1, GPRASP2, GPRASP3, GPRC5A, GPRC5B, GPRC5C, GPRIN1, GPRIN2, GPRIN3, GPS1, GPS2, GPSM1, GPSM2, GPSM3, GPT, GPT2, GPX1, GPX3, GPX4,
GPX8, GRAMD1A, GRAMD1B, GRAMD1C, GRAMD2A, GRAMD2B, GRAMD4, GRB2, GRB7, GREB1, GREB1L, GREP1, GRHL1, GRHL2, GRHL3, GRHPR, GRID1, GRID2IP, GRIFIN, GRIK3, GRIK5, GRIN1, GRIN2D, GRIN3A, GRINA,
GRIP2, GRIPAP1, GRK1, GRK3, GRK4, GRK5, GRK6, GRM2, GRM3, GRM4, GRM8, GRN, GRP, GRPEL1, GRPEL2, GRPR, GRSF1, GRWD1, GSAP, GSC, GSDMA, GSE1, GSK3A, GSK3B, GSKIP,
GSN, GSPT1, GSR, GSS, GSTA4, GSTCD, GSTK1, GSTM1, GSTM2, GSTM3, GSTO1, GSTO2, GSTP1, GSTZ1, GSX1, GTF2A1, GTF2A2, GTF2E1, GTF2E2, GTF2F1, GTF2F2, GTF2H1, GTF2H2C, GTF2H3, GTF2H4,
GTF2H5, GTF2I, GTF3A, GTF3C1, GTF3C2, GTF3C3, GTF3C4, GTF3C5, GTF3C6, GTPBP1, GTPBP10, GTPBP2, GTPBP3, GTPBP4, GTPBP6, GTPBP8, GTSE1, GUCD1, GUCY1A1, GUCY1A2, GUCY1B1, GUK1, GULP1, GUSB, GVQW3,
GXYLT1, GXYLT2, GYS1, GZF1, H1-0, H1-10, H1-2, H1-3, H1-4, H1-5, H2AC11, H2AC12, H2AC14, H2AC20, H2AC21, H2AC25, H2AC4, H2AC6, H2AC7, H2AJ, H2AX, H2AZ1, H2AZ2, H2BC11, H2BC12,
H2BC13, H2BC14, H2BC15, H2BC17, H2BC18, H2BC21, H2BC26, H2BC4, H2BC5, H2BC9, H3-3A, H3C1, H4C1, H4C7, H6PD, HAAO, HABP4, HACD1, HACD2, HACD3, HACE1, HACL1, HACL2, HADH, HADHA,
HADHB, HAGH, HAGHL, HAND1, HAO2, HAP1, HAPLN1, HAPLN2, HAPLN3, HAPSTR1, HARBI1, HARS1, HARS2, HAS3, HASPIN, HAT1, HAUS1, HAUS2, HAUS3, HAUS4, HAUS5, HAUS6, HAUS7, HAUS8, HAVCR2,
HAX1, HBEGF, HBP1, HBS1L, HCFC1, HCFC1R1, HCFC2, HCK, HCN1, HCN2, HCN3, HCRTR1, HCST, HDAC1, HDAC10, HDAC11, HDAC2, HDAC3, HDAC4, HDAC5, HDAC6, HDAC7, HDAC9, HDDC2, HDDC3,
HDGF, HDGFL2, HDGFL3, HDHD3, HDHD5, HDIP1, HDLBP, HEATR1, HEATR3, HEATR5A, HEATR5B, HEBP1, HEBP2, HECA, HECTD2, HECTD3, HECTD4, HECW1, HECW2, HEG1, HELB, HELQ, HELT, HELZ, HELZ2,
HEMK1, HEMK2, HENMT1, HERC1, HERC3, HERC4, HERC5, HERPUD1, HERPUD2, HES1, HES2, HES3, HES4, HES6, HES7, HESX1, HEXA, HEXB, HEXD, HEXIM1, HEXIM2, HEY1, HEY2, HEYL, HGFAC,
HGH1, HGS, HGSNAT, HHAT, HHATL, HHIP, HHIPL2, HIBADH, HIBCH, HIC1, HID1, HIF1A, HIF1AN, HIF3A, HIGD1A, HIGD2A, HIGD2B, HIKESHI, HILPDA, HINFP, HINT2, HINT3, HIP1, HIP1R, HIPK1,
HIPK2, HIPK3, HIRA, HIRIP3, HIVEP1, HIVEP3, HJURP, HK1, HK2, HLA-B, HLA-DMA, HLA-DPA1, HLA-DPB1, HLA-F, HLCS, HLF, HLTF, HLX, HM13, HMBOX1, HMBS, HMCES, HMCN2, HMG20A, HMG20B,
HMGA1, HMGA2, HMGB1, HMGB2, HMGB3, HMGCL, HMGCR, HMGCS1, HMGN1, HMGN2, HMGN3, HMGN4, HMGN5, HMGXB3, HMGXB4, HMMR, HMOX1, HMOX2, HMSD, HMX1, HMX3, HNF4G, HNRNPA0, HNRNPA1, HNRNPA2B1,
HNRNPA3, HNRNPAB, HNRNPC, HNRNPD, HNRNPDL, HNRNPF, HNRNPH1, HNRNPH2, HNRNPH3, HNRNPK, HNRNPL, HNRNPLL, HNRNPR, HNRNPU, HNRNPUL1, HNRNPUL2, HNRNPUL2-BSCL2, HOATZ, HOGA1, HOMER1, HOMER3, HOMEZ, HOOK1, HOOK2, HOOK3,
HOXA1, HOXA13, HOXA3, HOXA4, HOXA6, HOXA7, HOXA9, HOXB13, HOXB3, HOXB4, HOXB5, HOXB6, HOXB9, HOXC10, HOXC13, HOXC4, HOXC5, HOXC6, HOXC9, HOXD1, HOXD10, HOXD11, HOXD12, HOXD13, HOXD8,
HP1BP3, HPCA, HPCAL1, HPCAL4, HPDL, HPF1, HPN, HPRT1, HPS1, HPS3, HPS4, HPS5, HPS6, HPSE, HPSE2, HR, HRAS, HRH2, HRH3, HRK, HROB, HS1BP3, HS2ST1, HS3ST1, HS3ST2,
HS3ST3A1, HS3ST3B1, HS3ST5, HS3ST6, HS6ST1, HS6ST3, HSBP1, HSBP1L1, HSCB, HSD11B1L, HSD11B2, HSD17B1, HSD17B10, HSD17B12, HSD17B14, HSD17B4, HSD17B6, HSD17B7, HSD17B8, HSD3B7, HSDL1, HSDL2, HSF1, HSF2, HSF2BP,
HSF4, HSP90AA1, HSP90AB1, HSP90B1, HSPA12A, HSPA13, HSPA14, HSPA1A, HSPA1B, HSPA1L, HSPA2, HSPA4, HSPA5, HSPA8, HSPA9, HSPB1, HSPB6, HSPB8, HSPBAP1, HSPBP1, HSPD1, HSPE1, HSPE1-MOB4, HSPG2, HSPH1,
HTATIP2, HTATSF1, HTD2, HTR1A, HTR1B, HTR3A, HTR5A, HTR6, HTRA1, HTRA2, HTRA3, HTT, HUNK, HUS1, HUWE1, HVCN1, HYAL1, HYAL2, HYAL3, HYCC1, HYCC2, HYI, HYKK, HYOU1, HYPK,
IAH1, IARS1, IARS2, IBA57, IBTK, ICA1, ICA1L, ICAM1, ICAM3, ICAM4, ICAM5, ICE1, ICE2, ICMT, ID1, ID2, ID3, ID4, IDE, IDH1, IDH2, IDH3A, IDH3B, IDH3G, IDI1,
IDNK, IDS, IDUA, IER2, IER3, IER3IP1, IER5, IER5L, IFFO1, IFFO2, IFI16, IFI27L1, IFI27L2, IFI30, IFI35, IFI44L, IFI6, IFIH1, IFIT1, IFIT5, IFITM3, IFNAR1, IFNAR2, IFNGR1, IFNGR2,
IFNLR1, IFRD1, IFT122, IFT140, IFT172, IFT20, IFT22, IFT25, IFT27, IFT38, IFT52, IFT54, IFT56, IFT57, IFT70B, IFT74, IFT80, IFT81, IFT88, IGBP1, IGDCC3, IGDCC4, IGF1R, IGF2, IGF2BP1,
IGF2BP2, IGF2BP3, IGF2R, IGFBP2, IGFBP3, IGFBP6, IGFLR1, IGHMBP2, IGKC, IGLV1-44, IGLV1-47, IGSF1, IGSF11, IGSF21, IGSF3, IGSF8, IGSF9, IGSF9B, IHH, IK, IKBIP, IKBKB, IKBKG, IKZF2, IKZF3,
IKZF4, IKZF5, IL10RA, IL11, IL11RA, IL12A, IL12B, IL12RB2, IL13RA1, IL17RA, IL17RB, IL17RC, IL17RD, IL1R1, IL1RAP, IL20, IL23A, IL27RA, IL32, IL34, IL4I1, IL4R, IL5, IL5RA, IL6R,
IL6ST, ILDR1, ILF2, ILF3, ILK, ILKAP, ILRUN, IMMP2L, IMP3, IMP4, IMPA1, IMPA2, IMPACT, IMPDH1, IMPDH2, INA, INAFM1, INAFM2, INAVA, INCA1, INCENP, INF2, ING1, ING2, ING3,
ING4, ING5, INHA, INIP, INKA1, INKA2, INO80, INO80B, INO80B-WBP1, INO80C, INO80E, INPP1, INPP4A, INPP5A, INPP5B, INPP5E, INPP5F, INPP5J, INPP5K, INPPL1, INSIG1, INSIG2, INSM1, INSM2, INSR,
INSRR, INSYN1, INSYN2A, INTS1, INTS10, INTS11, INTS12, INTS13, INTS14, INTS15, INTS2, INTS3, INTS4, INTS5, INTS6, INTS6L, INTS7, INTS8, INTS9, INTU, INVS, IP6K1, IP6K2, IP6K3, IPMK,
IPO11, IPO13, IPO4, IPO5, IPO7, IPO8, IPO9, IPPK, IQANK1, IQCB1, IQCC, IQCE, IQCH, IQCK, IQGAP1, IQGAP2, IQSEC1, IQSEC2, IQSEC3, IQUB, IRAK2, IRAK4, IREB2, IRF1, IRF2,
IRF2BP1, IRF2BP2, IRF2BPL, IRF3, IRF5, IRF6, IRF7, IRF8, IRF9, IRGQ, IRS1, IRS2, IRS4, IRX2, IRX2-DT, IRX3, IRX4, IRX5, IRX6, ISCA1, ISCA2, ISCU, ISG15, ISG20, ISG20L2,
ISL2, ISLR2, ISM1, ISOC1, ISOC2, IST1, ISY1, ISYNA1, ITFG1, ITFG2, ITGA1, ITGA2B, ITGA3, ITGA4, ITGA5, ITGA7, ITGA8, ITGAE, ITGAV, ITGAX, ITGB1, ITGB1BP1, ITGB1BP2, ITGB3, ITGB3BP,
ITGB4, ITGB5, ITIH5, ITK, ITM2B, ITM2C, ITPA, ITPK1, ITPKA, ITPKC, ITPR1, ITPR2, ITPR3, ITPRIP, ITPRIPL2, ITSN1, ITSN2, IVD, IVNS1ABP, IWS1, IZUMO1, IZUMO4, JADE1, JADE2, JADE3,
JAG1, JAG2, JAK1, JAK2, JAKMIP1, JAKMIP2, JAKMIP3, JARID2, JAZF1, JCAD, JDP2, JHY, JKAMP, JMJD1C, JMJD4, JMJD6, JMJD7, JMJD8, JOSD1, JOSD2, JPH1, JPH3, JPT1, JPT2, JRK,
JRKL, JSRP1, JTB, JUN, JUNB, JUND, JUP, KALRN, KANK1, KANK2, KANK3, KANSL1, KANSL1L, KANSL2, KANSL3, KANTR, KARS1, KAT14, KAT2B, KAT5, KAT6A, KAT6B, KAT7, KAT8, KATNA1,
KATNAL1, KATNAL2, KATNB1, KATNBL1, KATNIP, KAZALD1, KAZN, KBTBD11, KBTBD2, KBTBD3, KBTBD4, KBTBD6, KBTBD7, KCMF1, KCNA2, KCNA3, KCNA4, KCNA5, KCNA6, KCNAB2, KCNAB3, KCNB1, KCNB2, KCNC1, KCNC3,
KCNC4, KCND1, KCND2, KCND3, KCNG1, KCNG3, KCNH1, KCNH2, KCNH3, KCNH4, KCNH6, KCNH8, KCNIP2, KCNIP3, KCNJ10, KCNJ11, KCNJ2, KCNJ4, KCNJ5-AS1, KCNJ6, KCNJ8, KCNK1, KCNK10, KCNK12, KCNK13,
KCNK15, KCNK3, KCNK4, KCNK5, KCNK6, KCNK7, KCNMB4, KCNN1, KCNN2, KCNN3, KCNN4, KCNQ1, KCNQ2, KCNQ3, KCNQ4, KCNQ5, KCNS3, KCNT1, KCNT2, KCNV1, KCP, KCTD1, KCTD10, KCTD11, KCTD12,
KCTD13, KCTD14, KCTD15, KCTD16, KCTD17, KCTD18, KCTD19, KCTD2, KCTD21, KCTD3, KCTD5, KCTD6, KCTD7, KCTD8, KCTD9, KDELR1, KDELR2, KDELR3, KDF1, KDM1A, KDM1B, KDM2A, KDM2B, KDM3A, KDM3B,
KDM4A, KDM4B, KDM4C, KDM4D, KDM5A, KDM5B, KDM5C, KDM6A, KDM6B, KDM7A, KDM8, KDR, KDSR, KEAP1, KGD4, KHDC1, KHDC4, KHDRBS1, KHDRBS2, KHDRBS3, KHK, KHNYN, KHSRP, KIAA0040, KIAA0232,
KIAA0319, KIAA0319L, KIAA0513, KIAA0586, KIAA0753, KIAA0825, KIAA0930, KIAA1143, KIAA1191, KIAA1217, KIAA1328, KIAA1549, KIAA1549L, KIAA1586, KIAA1671, KIAA1958, KIAA2013, KIDINS220, KIF11, KIF12, KIF13A, KIF13B, KIF14, KIF15, KIF16B,
KIF17, KIF18A, KIF18B, KIF1A, KIF1B, KIF1C, KIF20A, KIF20B, KIF21A, KIF21B, KIF22, KIF23, KIF26A, KIF26B, KIF27, KIF2A, KIF2C, KIF3B, KIF3C, KIF4A, KIF5A, KIF5B, KIF5C, KIF6, KIF7,
KIF9, KIFAP3, KIFBP, KIFC1, KIFC2, KIFC3, KIN, KIRREL1, KIRREL2, KIRREL3, KISS1R, KIT, KITLG, KIZ, KLC1, KLC2, KLC3, KLC4, KLF10, KLF11, KLF13, KLF14, KLF15, KLF16, KLF2,
KLF3, KLF4, KLF5, KLF6, KLF7, KLHDC10, KLHDC2, KLHDC3, KLHDC4, KLHDC7A, KLHDC8B, KLHDC9, KLHL11, KLHL12, KLHL14, KLHL17, KLHL18, KLHL20, KLHL21, KLHL22, KLHL23, KLHL24, KLHL25, KLHL26, KLHL27,
KLHL28, KLHL32, KLHL36, KLHL4, KLHL42, KLHL5, KLHL7, KLHL8, KLK1, KLK10, KLK13, KLK4, KLK8, KLLN, KLRG1, KLRG2, KMT2A, KMT2B, KMT2C, KMT2D, KMT2E, KMT5A, KMT5B, KMT5C, KNDC1,
KNL1, KNOP1, KNSTRN, KNTC1, KPNA1, KPNA2, KPNA3, KPNA4, KPNA5, KPNA6, KPNB1, KPTN, KRABD2, KRABD3, KRABD4, KRABD5, KRAS, KRCC1, KREMEN1, KREMEN2, KRI1, KRIT1, KRR1, KRT18, KRT19,
KRT8, KRTAP5-5, KRTCAP2, KRTCAP3, KRTDAP, KSR1, KSR2, KTI12, KXD1, KYAT1, KYAT3, L1CAM, L1TD1, L2HGDH, L3HYPDH, L3MBTL1, L3MBTL2, LACC1, LACTB, LACTB2, LAGE3, LAMA1, LAMA2, LAMA3, LAMB1,
LAMB2, LAMB3, LAMC1, LAMC3, LAMP1, LAMP2, LAMP3, LAMTOR1, LAMTOR2, LAMTOR3, LAMTOR4, LAMTOR5, LANCL1, LANCL2, LANCL3, LAP3, LAPTM4A, LARGE1, LARGE2, LARP1, LARP1B, LARP4, LARP4B, LARP6, LARP7,
LARS1, LARS2, LAS1L, LASP1, LATS1, LATS2, LAYN, LBH, LBHD1, LBR, LCA5, LCA5L, LCAT, LCK, LCMT1, LCMT2, LCN10, LCN12, LCN8, LCOR, LCORL, LCP1, LDAF1, LDAH, LDB1,
LDHA, LDHB, LDLR, LDLRAD1, LDLRAD3, LDLRAD4, LDLRAP1, LDOC1, LEF1, LEFTY1, LEMD1, LEMD2, LEMD3, LENG1, LENG8, LEO1, LEPR, LEPROT, LEPROTL1, LETM1, LETM2, LFNG, LGALS1, LGALS3, LGALS3BP,
LGALS8, LGALSL, LGI3, LGI4, LGMN, LGR4, LHB, LHFPL2, LHFPL4, LHFPL5, LHFPL6, LHPP, LHX1, LHX2, LHX3, LHX4, LHX6, LHX9, LIAS, LIAT1, LIG1, LIG3, LIG4, LIMA1, LIMCH1,
LIMD1, LIMD2, LIMK1, LIMK2, LIMS1, LIMS2, LIN28A, LIN28B, LIN37, LIN52, LIN54, LIN7B, LIN7C, LIN9, LINC02693, LINC03040, LINGO1, LINS1, LIPA, LIPE, LIPG, LIPT1, LIPT2, LITAF, LITAFD,
LIX1, LIX1L, LKAAEAR1, LLGL1, LLGL2, LMAN1, LMAN2, LMAN2L, LMBR1, LMBR1L, LMBRD1, LMBRD2, LMCD1, LMF1, LMF2, LMLN, LMNA, LMNB1, LMNB2, LMNTD2, LMO4, LMO7, LMOD1, LMTK2, LMTK3,
LMX1B, LNP1, LNPEP, LNPK, LNX2, LOC100505841, LOC102723971, LOC102724159, LOC112694756, LOC441493, LOC645967, LOC730098, LONP1, LONP2, LONRF1, LOX, LOXHD1, LOXL1, LOXL2, LOXL3, LOXL4, LPAR1, LPAR3, LPAR5, LPCAT1,
LPCAT2, LPCAT3, LPCAT4, LPGAT1, LPIN1, LPIN2, LPIN3, LPP, LPXN, LRAT, LRATD1, LRATD2, LRBA, LRCH2, LRCH3, LRCH4, LRFN2, LRFN3, LRFN4, LRFN5, LRIF1, LRIG1, LRIG2, LRIG3, LRP1,
LRP10, LRP11, LRP12, LRP2, LRP2BP, LRP3, LRP6, LRP8, LRPAP1, LRPPRC, LRR1, LRRC1, LRRC10B, LRRC14, LRRC23, LRRC24, LRRC27, LRRC28, LRRC3, LRRC32, LRRC36, LRRC37A3, LRRC37B, LRRC40, LRRC41,
LRRC42, LRRC45, LRRC46, LRRC47, LRRC49, LRRC4B, LRRC4C, LRRC56, LRRC57, LRRC58, LRRC59, LRRC63, LRRC71, LRRC74B, LRRC75A, LRRC75B, LRRC8A, LRRC8B, LRRC8C, LRRC8D, LRRC8E, LRRCC1, LRRD1, LRRFIP1, LRRFIP2,
LRRIQ3, LRRK2, LRRN1, LRRN2, LRRN3, LRRN4, LRRTM3, LRSAM1, LRTOMT, LRWD1, LSG1, LSM1, LSM10, LSM11, LSM14A, LSM14B, LSM2, LSM3, LSM4, LSM5, LSM6, LSM7, LSM8, LSR, LSS,
LST1, LTA4H, LTAP1, LTBP1, LTBP2, LTBP3, LTBP4, LTC4S, LTK, LTN1, LTO1, LTV1, LUC7L, LUC7L2, LUC7L3, LURAP1, LUZP1, LUZP2, LXN, LY6E, LYAR, LYN, LYNX1, LYPD1, LYPD3,
LYPD4, LYPD5, LYPD6, LYPD6B, LYPLA1, LYPLA2, LYPLAL1, LYRM1, LYRM4, LYRM7, LYSET, LYSMD1, LYSMD3, LYSMD4, LYST, LZIC, LZTR1, LZTS1, LZTS2, LZTS3, M1AP, M6PR, MACC1, MACF1, MACIR,
MACO1, MACROD1, MACROD2, MACROH2A1, MACROH2A2, MAD1L1, MAD2L1, MAD2L1BP, MAD2L2, MADCAM1, MADD, MAEA, MAF, MAF1, MAFA, MAFB, MAFF, MAFG, MAFK, MAGED1, MAGED2, MAGEF1, MAGEL2, MAGI1, MAGI2,
MAGI3, MAGIX, MAGOH, MAGOHB, MAGT1, MAIP1, MAK, MAK16, MAL, MALSU1, MALT1, MAMDC4, MAML1, MAML2, MAML3, MAMSTR, MAN1A1, MAN1A2, MAN1B1, MAN1C1, MAN2A1, MAN2B1, MAN2B2, MAN2C1, MANBA,
MANBAL, MANEA, MANEAL, MANF, MANSC1, MAOA, MAOB, MAP1A, MAP1B, MAP1LC3B, MAP1S, MAP2, MAP2K1, MAP2K2, MAP2K3, MAP2K4, MAP2K5, MAP2K7, MAP3K1, MAP3K10, MAP3K11, MAP3K12, MAP3K13, MAP3K14, MAP3K2,
MAP3K20, MAP3K21, MAP3K3, MAP3K4, MAP3K5, MAP3K6, MAP3K7, MAP3K8, MAP3K9, MAP4, MAP4K1, MAP4K2, MAP4K3, MAP4K4, MAP4K5, MAP6D1, MAP7D1, MAPDA, MAPK1, MAPK10, MAPK11, MAPK12, MAPK13, MAPK14, MAPK15,
MAPK1IP1L, MAPK3, MAPK4, MAPK6, MAPK7, MAPK8, MAPK8IP1, MAPK8IP2, MAPK8IP3, MAPK9, MAPKAP1, MAPKAPK2, MAPKAPK3, MAPKAPK5, MAPKBP1, MAPRE1, MAPRE2, MAPRE3, MAPT, MARCHF10, MARCHF2, MARCHF3, MARCHF4, MARCHF5, MARCHF6,
MARCHF7, MARCHF8, MARCHF9, MARCKS, MARCKSL1, MARF1, MARK1, MARK2, MARK3, MARK4, MARS1, MARS2, MARVELD1, MARVELD2, MARVELD3, MASP1, MASP2, MAST1, MAST3, MAST4, MASTL, MAT2A, MAT2B, MATCAP1, MATCAP2,
MATK, MATN1, MATN2, MATR3, MAVS, MAX, MAZ, MB21D2, MBD1, MBD2, MBD3, MBD3L1, MBD4, MBD5, MBD6, MBIP, MBLAC2, MBNL3, MBOAT1, MBOAT2, MBOAT7, MBP, MBTD1, MBTPS1, MBTPS2,
MC1R, MCAM, MCAT, MCC, MCCC1, MCCC2, MCEE, MCF2L, MCF2L2, MCIDAS, MCL1, MCM10, MCM2, MCM3, MCM3AP, MCM4, MCM5, MCM6, MCM7, MCM8, MCM9, MCMBP, MCOLN1, MCOLN2, MCOLN3,
MCPH1, MCRIP1, MCRIP2, MCRS1, MCTP1, MCTP2, MCTS1, MCU, MCUB, MCUR1, MDC1, MDFIC, MDGA1, MDH1, MDH2, MDK, MDM2, MDM4, MDN1, MDP1, MDS2, ME1, ME2, MEA1, MEAF6,
MEAK7, MECOM, MECP2, MECR, MED1, MED10, MED11, MED12, MED12L, MED13, MED13L, MED14, MED15, MED16, MED17, MED18, MED19, MED20, MED21, MED22, MED23, MED24, MED25, MED26, MED27,
MED28, MED29, MED30, MED31, MED4, MED6, MED7, MED8, MED9, MEF2A, MEF2B, MEF2C, MEF2D, MEGF10, MEGF11, MEGF6, MEGF8, MEGF9, MEIG1, MEIOB, MEIOC, MEIS2, MEIS3, MELK, MELTF,
MEMO1, MEN1, MEOX1, MEPCE, MERTK, MESD, MET, METAP1, METAP1D, METAP2, METRN, METRNL, METTL1, METTL13, METTL14, METTL15, METTL16, METTL17, METTL18, METTL21A, METTL22, METTL23, METTL25, METTL25B, METTL26,
METTL27, METTL2A, METTL2B, METTL3, METTL4, METTL6, METTL8, METTL9, MEX3A, MEX3B, MEX3C, MEX3D, MFAP1, MFAP3, MFAP3L, MFAP4, MFF, MFGE8, MFN2, MFNG, MFSD1, MFSD11, MFSD12, MFSD2A, MFSD6L,
MFSD8, MGARP, MGAT1, MGAT2, MGAT4A, MGAT4B, MGAT5, MGLL, MGME1, MGMT, MGRN1, MGST3, MIA3, MIB1, MIB2, MICAL1, MICAL2, MICAL3, MICALL1, MICALL2, MICB, MICOS10, MICOS10-NBL1, MICOS13, MICU1,
MICU2, MICU3, MID1IP1, MIDEAS, MIDN, MIEF1, MIEF2, MIEN1, MIER1, MIER2, MIER3, MIF, MIF4GD, MIGA1, MIGA2, MIIP, MIMS1, MIMS2, MINDY1, MINDY2, MINDY3, MINDY4, MINK1, MINPP1, MIOS,
MIPEP, MIPOL1, MIR1915HG, MIR9-1HG, MIS12, MIS18A, MIS18BP1, MISFA, MISO1, MISP3, MITD1, MITF, MIX23, MKI67, MKKS, MKLN1, MKNK1, MKNK2, MKRN1, MKRN2, MLEC, MLF1, MLF2, MLH1, MLH3,
MLLT1, MLLT10, MLLT3, MLLT6, MLNR, MLST8, MLX, MLXIP, MLXIPL, MMAB, MMACHC, MMADHC, MMD, MMD2, MME, MMEL1, MMGT1, MMP11, MMP15, MMP16, MMP17, MMP2, MMP24, MMP24OS, MMP25,
MMP28, MMRN2, MMS19, MMS22L, MMUT, MNAT1, MND1, MNMIP1, MNT, MNX1, MOAP1, MOB1A, MOB1B, MOB2, MOB3A, MOB3B, MOB3C, MOB4, MOCOS, MOCS2, MOCS3, MOGAT3, MOK, MON1A, MON1B,
MON2, MORC2, MORC3, MORC4, MORF4L1, MORF4L2, MORN1, MORN2, MORN3, MORN4, MOSMO, MOSPD1, MOSPD2, MOSPD3, MOV10, MOV10L1, MPC1, MPC2, MPDU1, MPG, MPHOSPH10, MPHOSPH6, MPHOSPH8, MPHOSPH9, MPI,
MPIG6B, MPLKIP, MPND, MPP1, MPP2, MPP3, MPPED1, MPRIP, MPST, MPV17, MPV17L, MPV17L2, MPZ, MPZL1, MPZL2, MPZL3, MRAS, MRC2, MRE11, MREG, MRGBP, MRGPRF, MRI1, MRM1, MRM2,
MRM3, MRNIP, MROH1, MROH6, MROH8, MRPL1, MRPL10, MRPL11, MRPL12, MRPL13, MRPL14, MRPL15, MRPL16, MRPL17, MRPL18, MRPL19, MRPL2, MRPL20, MRPL21, MRPL22, MRPL24, MRPL27, MRPL28, MRPL3, MRPL30,
MRPL32, MRPL33, MRPL34, MRPL36, MRPL37, MRPL38, MRPL39, MRPL4, MRPL40, MRPL41, MRPL42, MRPL44, MRPL45, MRPL46, MRPL47, MRPL48, MRPL49, MRPL50, MRPL51, MRPL52, MRPL54, MRPL55, MRPL58, MRPL9, MRPS10,
MRPS11, MRPS12, MRPS14, MRPS15, MRPS16, MRPS17, MRPS18B, MRPS18C, MRPS2, MRPS23, MRPS24, MRPS26, MRPS27, MRPS28, MRPS30, MRPS31, MRPS33, MRPS34, MRPS35, MRPS5, MRPS6, MRPS7, MRPS9, MRTFA, MRTFB,
MRTO4, MSANTD2, MSANTD3, MSANTD4, MSC, MSH2, MSH3, MSH5, MSH6, MSI1, MSI2, MSL1, MSL3, MSLN, MSLNL, MSMO1, MSMP, MSRA, MSRB1, MSRB2, MSRB3, MST1, MST1R, MSTO1, MSX1
